# transsulfuration

Organism: Candida dubliniensis CD36
Source: Gene Ontology annotations
Aspect: biological process
Evidence codes: IEA electronic annotation

The interconversion of homocysteine and cysteine via cystathionine. In contrast with enteric bacteria and mammals, Saccharomyces cerevisiae has two transsulfuration pathways employing two separate sets of enzymes.

Genes annotated directly (2):
- CD36_34470 (putative cystathionine beta-lyase): acts upstream of or within, IEA
- MET15 (bifunctional cysteine synthase/O-acetylhomoserine aminocarboxypropyltransferase): acts upstream of or within, IEA

Identifier: GO:0019346
Synonyms: transsulphuration
Parent terms: is a homocysteine metabolic process; is a proteinogenic amino acid metabolic process
